Organism: Danio rerio
Source: Gene Ontology annotations
Aspect: cellular component
Evidence codes: IBA biological aspect of ancestor; IEA electronic annotation

Genes annotated directly (5):
- zmp:0000001145 (zmp:0000001145): located in, IEA
- zp3.1 (zona pellucida glycoprotein 3, tandem duplicate 1): located in, IEA
- zp3.2 (zona pellucida glycoprotein 3, tandem duplicate 2): located in, IEA
- zp3c (zona pellucida glycoprotein 3c): is active in, IBA
- zp3d.2 (zona pellucida glycoprotein 3d tandem duplicate 2): is active in, IBA

Genes annotated directly: is active in, IBA | located in, IEA (6):
- zp2.5 (zona pellucida glycoprotein 2, tandem duplicate 5)
- zp3a.1 (zona pellucida glycoprotein 3a, tandem duplicate 1)
- zp2.6 (zona pellucida glycoprotein 2, tandem duplicate 6)
- zp2.3 (zona pellucida glycoprotein 2, tandem duplicate 3)
- zp2.1 (zona pellucida glycoprotein 2, tandem duplicate 1)
- si:zfos-1505d6.3 (si:zfos-1505d6.3)

Further genes annotated to more specific terms (1):
- znf711 (ZFX family zinc finger ZNF711)

GO term: egg coat
A specialized extracellular matrix that surrounds the plasma membrane of the ovum of animals. The egg coat provides structural support and can play an essential role in oogenesis, fertilization and early development.
Identifier: GO:0035805
Parent terms: is a specialized extracellular matrix
Child terms with annotated genes: vitelline envelope (1)
